Organism: Homo sapiens
Source: miEAA, miRPathDB Reactome mature

microRNAs (59):
- hsa-miR-4724-5p
- hsa-miR-221-3p
- hsa-miR-451a
- hsa-miR-891b
- hsa-miR-651-3p
- hsa-miR-138-5p
- hsa-miR-429
- hsa-miR-653-5p
- hsa-miR-365a-3p
- hsa-miR-135a-5p
- hsa-miR-34a-5p
- hsa-miR-550a-3p
- hsa-miR-1276
- hsa-miR-208b-3p
- hsa-miR-143-3p
- hsa-miR-21-5p
- hsa-miR-200a-3p
- hsa-miR-222-3p
- hsa-miR-106a-5p
- hsa-miR-1915-5p
- hsa-miR-148a-3p
- hsa-miR-125b-5p
- hsa-miR-494-3p
- hsa-miR-331-3p
- hsa-miR-186-5p
- hsa-miR-92a-1-5p
- hsa-miR-224-5p
- hsa-miR-423-3p
- hsa-miR-324-5p
- hsa-miR-200c-5p
- hsa-let-7e-5p
- hsa-miR-376c-3p
- hsa-miR-181b-5p
- hsa-miR-29a-3p
- hsa-miR-5693
- hsa-miR-30a-5p
- hsa-miR-184
- hsa-miR-301b-3p
- hsa-miR-214-3p
- hsa-miR-125a-5p
- hsa-miR-200b-3p
- hsa-miR-9-3p
- hsa-miR-6878-5p
- hsa-miR-92a-3p
- hsa-miR-106b-5p
- hsa-miR-5003-5p
- hsa-miR-2861
- hsa-miR-126-3p
- hsa-miR-4766-5p
- hsa-miR-569
- hsa-miR-8057
- hsa-miR-193b-3p
- hsa-miR-3605-3p
- hsa-miR-378a-3p
- hsa-miR-23a-3p
- hsa-miR-629-5p
- hsa-miR-622
- hsa-miR-615-3p
- hsa-miR-33b-5p

microRNA set: Programmed Cell Death
